# ureteric bud elongation

Organism: Mus musculus
Source: Gene Ontology annotations
Aspect: biological process
Evidence codes: IMP mutant phenotype

The developmental growth in which the ureteric bud grows along its axis beginning with the growth of the primary ureteric bud and ending when the branches of the bud have elongated.

Genes annotated directly (1):
- Hnf1b (HNF1 homeobox B): acts upstream of or within, IMP PMID:20040500

Further genes annotated to more specific terms (5):
Fgf1 Kif26b Fmn1 Lzts2 Sall1

Identifier: GO:0060677
Parent terms: is a developmental growth involved in morphogenesis; part of ureteric bud morphogenesis
Child terms with annotated genes: branch elongation involved in ureteric bud branching (1); primary ureteric bud growth (1); ureteric bud invasion (3)
